Organism: Bos taurus
Source: Gene Ontology annotations
Aspect: cellular component
Evidence codes: IBA biological aspect of ancestor; IEA electronic annotation; ISS sequence or structural similarity

Genes annotated directly (5):
- STIM1 (stromal interaction molecule 1): located in, ISS
- LYPD4 (LY6/PLAUR domain containing 4): is active in, IBA
- CD177 (CD177 molecule): is active in, IBA
- RECK (reversion inducing cysteine rich protein with kazal motifs): is active in, IEA
- CAV2 (caveolin 2): located in, IEA; ISS PMID:15569306

Genes annotated directly: located in, IEA (13):
CALHM1, SKAP1, ADD2, MS4A1, FLOT1, LCP2, PRTN3, ITGAM, PRKAR2A, PRKACA, ORAI1, TRABD2B, PRKAR1A

Further genes annotated to more specific terms (53):
ENTPD1, CDH15, CAV1, LRP8, SMO, MAPK1, SCN5A, LAMP1, TFPI, SRC, SLC6A3, STX4, HDAC6, PTCH1, POPDC1, PLPP2, ADRA1A, CDH1, HCK, SCARB1, PTGIS, FLOT2, CAVIN3, BMPR2, CAVIN1,
LRP6, NOS3, JAK2, LOC518526, VAMP2, SELE, ADRA1B, F2R, NOS1, CD36, CAV3, ADCY8, KCNMA1, LDLR, PLPP1, HTR2A, DLC1, CAVIN4, NEU3, IRS1, CAVIN2, KIF18A, SLC8A1, ASAH2, MAPK3,
LIPE, FXYD1, LRRK2

GO term: plasma membrane raft
A membrane raft that is part of the plasma membrane.
Identifier: GO:0044853
Parent terms: is a membrane raft; is a plasma membrane region
Child terms with annotated genes: caveola (55)
